Gene list: crem
Organism: Homo sapiens
Source: Harmonizome dataset GeneRIF Biological Term Annotations
Set type: biological term
Association: gene-biological term associations from literature-supported statements describing functions of genes
Measurement: association by literature curation
cAMP responsive element modulator. This gene encodes a bZIP transcription factor that binds to the cAMP responsive element found in many viral and cellular promoters. It is an important component of cAMP-mediated signal transduction during the spermatogenetic cycle, as well as other complex processes. Alternative promoter and translation initiation site usage allows this gene to exert spatial and temporal specificity to cAMP responsiveness. Multiple alternatively spliced transcript variants encoding several different isoforms have been found for this gene, with some of them functioning as activators and some as repressors of transcription. [provided by RefSeq, Jul 2008] (NCBI Entrez Gene Database, 1390)

Genes (12):
HNF4A, CREM, G6PC1, IL17A, VIP, CEBPA, SLC5A5, FOS, HNF1A, CAMK4, IL2, CYP1A1
